polyketide metabolic process
Homo sapiens, Harmonizome dataset GO Biological Process Annotations 2015

The chemical reactions and pathways involving polyketides, any of a diverse group of natural products synthesized via linear poly-beta-ketones, which are themselves formed by repetitive head-to-tail addition of acetyl (or substituted acetyl) units indirectly derived from acetate (or a substituted acetate) by a mechanism similar to that for fatty acid biosynthesis but without the intermediate reductive steps. (Gene Ontology, GO_0030638)

Link: http://amigo.geneontology.org/amigo/term/GO:0030638
Set type: biological process

Genes (8):
AKR1B1, AKR1B10, AKR1C1, AKR1C2, AKR1C3, AKR1C4, AKR7A2, CBR4
